# GOBP_TRANSCRIPTION_BY_RNA_POLYMERASE_III

Organism: Mus musculus
Source: MSigDB 2026.2.Mm, GO biological process

transcription by RNA polymerase III

Members (57):
Ar, Baz1b, Bdp1, Brf1, Brf2, Chd8, Crcp, Ddx21, Dek, Dhx36, Ell, Ercc6, Foxa2, Gtf3a, Gtf3c1, Gtf3c2, Gtf3c3, Gtf3c4, Gtf3c5, Gtf3c6, Ice1, Ice2, Inhba, Maf1, Mtor,
Mybbp1a, Myo1c, Nab2, Polr1c, Polr1d, Polr2e, Polr2f, Polr2h, Polr2k, Polr2l, Polr3a, Polr3b, Polr3c, Polr3d, Polr3e, Polr3f, Polr3g, Polr3gl, Polr3h, Polr3k, Prdx5, Rptor, Setd5, Sf3b1, Ski,
Smarca5, Snapc1, Snapc3, Snapc4, Snapc5, Tbp, Zc3h8

Exact source: GO:0006383
